# RELA (RELA proto-oncogene, NF-kB subunit)

Organism: Homo sapiens
Source: ChEA3 tissue library, osteoblast
Content: genes co-expressed with the factor in samples of this tissue

Co-expressed genes (300):
GSK3A, BSG, POLDIP3, SF3A1, ARHGDIA, SRP68, TBC1D10B, CHTF8, PRKCSH, PRCC, RAVER1, TMEM222, ALDOA, BCKDK, FOXP4, MAP1S, CTDNEP1, ZNF653, PANK4, USP11, TMEM39B, RAB35, CNOT3, UBE2I, EEFSEC,
KLF16, PCBP1, DNAJC11, CSK, EDC3, NSFL1C, SF3B4, TUT1, BAG6, CABLES2, DLST, RAB1B, GDI1, SF3B2, GMEB2, CANT1, ZC3H18, C11orf68, ENO1, GPKOW, RAD23A, SLC35A4, HM13, REEP4, CAPNS1,
OTUD5, VPS4A, CSRNP1, DPP9, PPP5C, RHOG, WBP11, SCAF1, CNPPD1, NRM, CCDC86, UBQLN4, MED16, PITPNM1, NOC2L, CLPTM1, U2AF2, KHSRP, SMPD4, ARAF, MED15, SZRD1, LMF2, PTBP1, PLAGL2,
CDK16, NAGS, STIP1, RBM10, NRSN2, NAT10, APEX2, SF3A2, KIAA1191, MYC, PGAM1, RBM14, MDH2, ARF1, GNAS, PPP6R1, PCIF1, SAMD1, USP5, CNIH2, NMT1, PSMF1, SGTA, CPTP, TMEM201,
MEPCE, NCKIPSD, PFKP, MRPS2, JPT2, ALG3, AP2A2, NELFB, PPAN, TPI1, SMYD5, GPRIN1, DDX56, PES1, G6PC3, RAB5C, RFX1, ZBTB9, TATDN2, CD83, DUS2, MPP2, CHERP, ADPRS, B4GALT3,
GRK2, ZNF574, GNAI2, CAPN5, SIGMAR1, VPS37B, BRME1, FOSL1, FAM131C, RNPS1, FXR2, HDHD5, DNM2, GRPEL1, PRPF4, FXYD5, NFYC, ACD, PAK4, RTL8A, SF1, ELAVL1, ASCC2, TBCD, DDX23,
PPP2R5D, C8orf33, KCNH3, SRRT, GALE, SUV39H1, PSMD2, RPAP1, PLAUR, RNF26, SCAMP2, KLC2, GEMIN4, NOC4L, FARSA, FKBP4, WDR45B, CHMP1A, STAU1, SYMPK, EPN1, PMPCA, DDX41, TRIM28, PRPF6,
HNRNPUL1, CD2BP2, MGLL, ALAS1, GNB2, PDAP1, DCAF15, GIT1, PRRC2A, PRPF19, RTN4RL2, VARS1, SYCE2, RBM4, SHKBP1, RPA1, SLC19A1, RELT, UBE2O, SIRT6, IMMT, TRAP1, AP2M1, ZNF628, DNAJA3,
PHF13, EIF3B, NCAPD3, CHTOP, MED24, PRXL2B, CMIP, TAF6, IER3, TOE1, DAXX, AP1B1, SPINDOC, SAP130, ACO2, PRKACA, DCPS, CHST14, SNRPA, CCDC22, RANBP3, PSMD3, RBM22, TUBB4B, ZDHHC18,
PTPA, TGFB1, HNRNPL, PSME3, PREP, ZNF296, RNF40, DHX16, TTI1, STRN4, TICAM1, SRM, VPS33B, SAP30BP, HMGA1, ZC3HC1, GRWD1, SMTN, MBOAT7, NUDCD3, COASY, TMEM177, FKBP1A, CSNK1D, CIZ1,
THOP1, SHB, YWHAE, RIC8A, NCLN, ELAC2, TFE3, FRS3, ERCC3, METTL1, UBA1, CD44, TUBA1C, CENPO, EFTUD2, MEN1, SMARCB1, PKM, TOR1A, EIF5A, GFPT2, IFRD2, CDCA4, FASTKD4, SH3GL1,
ATIC, PPIF, NCOA5, CCDC137, SSRP1, SPATA2, HGS, NUBP1, CXXC1, FANCG, MAP2K1, PUF60, AAMP, HSF1, GTF2H4, EIF4A3, RRAGA, NAA80, TELO2, TRPC4AP, CCAR2, SLC43A3, SETD1A, SMARCAL1, MANBAL
